# ATP6V1B1

Organism: Homo sapiens
Source: Harmonizome dataset Pathway Commons Protein-Protein Interactions
Set type: interacting protein
Association: protein-protein associations from low-throughput or high-throughput protein-protein interaction data
Measurement: association by data aggregation

ATPase, H+ transporting, lysosomal 56/58kDa, V1 subunit B1. This gene encodes a component of vacuolar ATPase (V-ATPase), a multisubunit enzyme that mediates acidification of eukaryotic intracellular organelles. V-ATPase dependent organelle acidification is necessary for such intracellular processes as protein sorting, zymogen activation, receptor-mediated endocytosis, and synaptic vesicle proton gradient generation. V-ATPase is composed of a cytosolic V1 domain and a transmembrane V0 domain. The V1 domain consists of three A and three B subunits, two G subunits plus the C, D, E, F, and H subunits. The V1 domain contains the ATP catalytic site. The V0 domain consists of five different subunits: a, c, c', c'', and d. Additional isoforms of many of the V1 and V0 subunit proteins are encoded by multiple genes or alternatively spliced transcript variants. This encoded protein is one of two V1 domain B subunit isoforms and is found in the kidney. Mutations in this gene cause distal renal tubular acidosis associated with sensorineural deafness. [provided by RefSeq, Jul 2008] (NCBI Entrez Gene Database, 525)

Genes (83):
- HNRNPU (heterogeneous nuclear ribonucleoprotein U)
- CHMP4B (charged multivesicular body protein 4B)
- TCIRG1 (T cell immune regulator 1, ATPase H+ transporting V0 subunit a3)
- ATP5F1C (ATP synthase F1 subunit gamma)
- CD63 (CD63 molecule)
- VTI1B (vesicle transport through interaction with t-SNAREs 1B)
- CD9 (CD9 molecule)
- FLOT2 (flotillin 2)
- LIMA1 (LIM domain and actin binding 1)
- SLC25A3 (solute carrier family 25 member 3)
- VPS33B (VPS33B late endosome and lysosome associated)
- KDM1A (lysine demethylase 1A)
- HNRNPDL (heterogeneous nuclear ribonucleoprotein D like)
- TM9SF1 (transmembrane 9 superfamily member 1)
- ATP6V1C1 (ATPase H+ transporting V1 subunit C1)
- ATP6V1H (ATPase H+ transporting V1 subunit H)
- LAMTOR1 (late endosomal/lysosomal adaptor, MAPK and MTOR activator 1)
- UBC (ubiquitin C)
- CHMP1B (charged multivesicular body protein 1B)
- STX1A (syntaxin 1A)
- DNAJC5 (DnaJ heat shock protein family (Hsp40) member C5)
- IST1 (IST1 factor associated with ESCRT-III)
- TACSTD2 (tumor associated calcium signal transducer 2)
- ATP6V1D (ATPase H+ transporting V1 subunit D)
- STOM (stomatin)
- BANF1 (barrier to autointegration nuclear assembly factor 1)
- FTH1 (ferritin heavy chain 1)
- LAMP1 (lysosome associated membrane protein 1)
- TMEM192 (transmembrane protein 192)
- ATP6V0D1 (ATPase H+ transporting V0 subunit d1)
- STX12 (syntaxin 12)
- TRMT1 (tRNA methyltransferase 1)
- NHERF1 (NHERF family PDZ scaffold protein 1)
- S100A11 (S100 calcium binding protein A11)
- RRAS (RAS related)
- ABCC2 (ATP binding cassette subfamily C member 2)
- PKP4 (plakophilin 4)
- DNAJC13 (DnaJ heat shock protein family (Hsp40) member C13)
- FLOT1 (flotillin 1)
- MYO1D (myosin ID)
- ATP6V0A1 (ATPase H+ transporting V0 subunit a1)
- SLC30A5 (solute carrier family 30 member 5)
- TFRC (transferrin receptor)
- SUV39H1 (SUV39H1 histone lysine methyltransferase)
- RAB35 (RAB35, member RAS oncogene family)
- UBE2B (ubiquitin conjugating enzyme E2 B)
- SCARB2 (scavenger receptor class B member 2)
- LAMP2 (lysosome associated membrane protein 2)
- CTSD (cathepsin D)
- SLC30A1 (solute carrier family 30 member 1)
- RALB (RAS like proto-oncogene B)
- GBA1 (glucosylceramidase beta 1)
- MYO3B (myosin IIIB)
- GGH (gamma-glutamyl hydrolase)
- MRPL50 (mitochondrial ribosomal protein L50)
- NCSTN (nicastrin)
- CHMP2B (charged multivesicular body protein 2B)
- SLC35F6 (solute carrier family 35 member F6)
- ACTN4 (actinin alpha 4)
- TMOD3 (tropomodulin 3)
- ARL8B (ARF like GTPase 8B)
- CHMP1A (charged multivesicular body protein 1A)
- ERGIC1 (endoplasmic reticulum-golgi intermediate compartment 1)
- INTS2 (integrator complex subunit 2)
- GNB1 (G protein subunit beta 1)
- VAMP7 (vesicle associated membrane protein 7)
- ATP6V1E1 (ATPase H+ transporting V1 subunit E1)
- CHMP3 (charged multivesicular body protein 3)
- ZBED1 (zinc finger BED-type containing 1)
- PLBD1 (phospholipase B domain containing 1)
- CHMP5 (charged multivesicular body protein 5)
- ATP6V1B2 (ATPase H+ transporting V1 subunit B2)
- PIGS (phosphatidylinositol glycan anchor biosynthesis class S)
- MYOF (myoferlin)
- STX8 (syntaxin 8)
- VAMP8 (vesicle associated membrane protein 8)
- MITD1 (microtubule interacting and trafficking domain containing 1)
- MTARC1 (mitochondrial amidoxime reducing component 1)
- ATP6V1A (ATPase H+ transporting V1 subunit A)
- MYO1B (myosin IB)
- ATP6V1G1 (ATPase H+ transporting V1 subunit G1)
- RAB22A (RAB22A, member RAS oncogene family)
- SERPINA3 (serpin family A member 3)

Link: http://www.ncbi.nlm.nih.gov/gene/525
